Kinase: CDK15 (cyclin dependent kinase 15)
Species: Homo sapiens
Database: KEA3, PhosphoNetworks.rawKSI library
Content: substrates found on protein microarrays (PhosphoNetworks)

Substrates (47):
ZNF597, MYL12B, XRCC4, EIF2AK2, SSBP3, MATR3, NOL7, DHX29, PINX1, MDM4, RBM17, RBM46, ANKRD1, CRY1, TAF6, ERCC6L, GNA12, ZDHHC11, MDFI, MAPK7, TSC22D3, MBNL3, MXD1, RUNX1T1, UHMK1,
CBL, LIG1, CEP43, CNOT10, GPBP1L1, MLX, FAM193B, ETV7, BRCA1, MAGEA12, CSNK1G2, RO60, CAMKK1, FGR, CNOT6, MTA1, CSRP3, IFI6, TERF2IP, FOXN3, HDAC8, SSX4
